Gene list: Sox2 (mouse)
Species: Mus musculus
Database: Enrichr library TRANSFAC and JASPAR PWMs
Set type: genes with a predicted binding motif of a transcription factor near the promoter
Resource: http://jaspar.genereg.net/html/DOWNLOAD/

Genes (1793):
Marchf1, 1700008P02Rik, 1700013D24Rik, 1700019A02Rik, 1700028K03Rik, 1700034J05Rik, 1700066M21Rik, 2010106E10Rik, 2310057J18Rik, 2610528J11Rik, 3110040N11Rik, 4831426I19RIK, 4930480E11Rik, 4930526I15Rik, 4930555G01Rik, 4930579F01Rik, 4930590J08Rik, 4933427D14Rik, 4933436I01Rik, 5430402E10Rik, 5730455P16Rik, Aadacl2, Aadacl4fm2, Aar2, Abca6,
Abca8a, Abcb1a, Abcc9, Abcg2, Abcg3, Acan, Acbd5, Acer1, Ackr5, Acox3, Acoxl, Actrt3, Adam24, Adam29, Adam33, Adam34l, Adamts3, Adap1, Adar, Adcy10, Adcyap1r1, Adpgk, Adprm, Adrb2, Aftph,
Agtr1a, Ahi1, Ahsa1, AI661453, AI836003, Akirin2, Akr1c14, Akr1c18, Akr1c20, Akr1c21, Akr1c6, Aldh4a1, Aldh8a1, Aloxe3, Amd1, Amd2, Amtn, Amy1, Amy2b, Anapc16, Angpt1, Ankrd26, Ankrd34b, Ankrd61, Ankrd69,
Ankrd7, Anks1, Anks4b, Anks6, Ankub1, Ano3, Anp32a, Anxa10, Anxa13, Apbb3, Apcs, Apoc1, Apoh, Appbp2, Aqp8, Arf4, Arglu1, Arhgap12, Arhgap24, Arhgap32, Arhgap5, Arhgef26, Arhgef33, Arhgef9, Arl2bp,
Arl6ip6, Armc1, Arpp19, Arrdc3, Arsb, Asb11, Asb4, Asb8, Asb9, Ascl3, Ash1l, Asic5, Astn2, Tat, Atf2, Atg7, Atl2, Atp5mj, Atp6v0a2, Atp6v0d1, Atp8b4, Atxn7l3b, AU041133, Aven, AW146154,
B3galnt2, Baz1a, Bbox1, BC017612, BC032203, BC048502, BC048679, BC051070, BC052040, BC085271, BC094916, Bche, Bckdhb, Bcl2l15, Bcl6b, Bdnf, Becn1, Bhlhb9, Bloc1s5, Bloc1s6, Bmi1, Bmyc, Bnip2, Brcc3, Brd8,
Bscl2, Bsph1, Bsx, Btbd35f11, Btbd35f12, Btbd35f14, Btbd35f17, Btbd35f18, Btbd35f2, Btbd35f20, Btbd35f28, Btbd35f4, Btbd35f5, Btbd35f7, Btla, Btnl1, C1galt1, C1s1, C2cd4b, C3ar1, C5ar2, C6, Cachd1, Calcr, Calhm4,
Calm1, Calr3, Camk4, Cant1, Canx, Caprin2, Cpb2, Casp12, Casp4, Casp8, Catsper3, Catspere2, Cbfb, Cbx1, Cc2d2a, Ccdc110, Ccdc142, Ccdc150, Ccdc190, Ccdc192, Ccdc198, Ccdc202, Ccdc68, Ccdc83, Ccl28,
Ccna1, Ccnf, Cd109, Cd200r4, Cd226, Cd2ap, Cd300ld, Cd59b, Cdc25b, Cdc42ep2, Cdh8, Cdh9, Cdip1, Cdk7, Cdkl3, Cdkn2a, Cdr2, Ceacam10, Celf1, Celf2, Cep112, Cep162, Cep295, Cep55, Cert1,
Cfap418, Cfap47, Cfap95, Cfap97, Cfd, Cfhr1, Cflar, Cgas, Champ1, Chchd6, Chd1l, Chd2, Chd8, Chek1, Chfr, Chp2, Chrnb3, Ciao2b, Cilk1, Cimip2a, Cimip4, Ckmt2, Clasp2, Clca2, Clcn6,
Cldn23, Cldn34a, Cldn34c1, Cldn34d, Clec12b, Clk1, Clmp, Clnk, Clstn3, Clvs2, Cmtm2b, Cmtr2, Cnih4, Cnn1, Cnot2, Cnot3, Cnr2, Cntf, Cntn2, Cntn5, Coasy, Col19a1, Commd3, Copb2, Coq7,
Cox6a2, Cox7a1, Cped1, Cpne6, Cpne8, Cpox, Cps1, Crhbp, Crisp1, Crisp4, Crispld1, Crppa, Crtap, Crybb3, Crygs, Csde1, Cse1l, Csf3r, Csn1s2a, Csn1s2b, Cstf2t, Ctdsp1, Ctsg, Ctsr, Cubn,
Cuedc2, Cul5, Cwc22, Cwf19l1, Cyb5r4, Cybb, Cylc2, Cpn1, Cyp2c29, Cyp2c38, Cyp2c39, Cyp2c54, Cyp2c55, Cyp2c65, Cyp2c66, Cyp2c68, Cyp2j7, Cyp4a12a, Cyp4a12b, Cyria, Cyth3, Dab2, Dbpht2, Dbr1, Dbt,
Dcaf8l, Dcp1b, Dctn2, DEAR1, Defa17, Cr2, Defa3, Defa41, Defb12, Defb18, Defb39, Defb41, Defb48, Degs1, Depdc5, Desi2, Dgkb, Dgkz, Dhrs7, Diaph1, Dio2, Dkk3, Dlx1, Dlx3, Dlx5,
Crp, Dmtf1l, Dna2, Dnaaf6rt, Dnajb4, Dnajc1, Dnajc10, Dnajc5b, Dock8, Dph3, Dpp9, Dsg1a, Dspp, Dtwd2, Dusp18, Dusp19, Dync2h1, Dynll2, Dynlrb1, Dynlrb2, Dynlt1a, Dynlt1b, Dynlt1c, Dynlt1f, E130308A19Rik,
E2f5, Ebp, Ebpl, Ech1, Echdc1, Eci1, Ecm2, Ect2l, Edem2, Eed, Eef1a2, Eeig2, Efcab10, Efcab3, Eif2ak3, Eif3a, Eif4a2, Eif4ebp3, Eif5, Elf2, Elf3, Elovl4, Emc7, Enox2, Enpp6,
Entpd2, Entpd5, Entr1, Epb41l2, Epdr1, Epha1, Ephx1, Erbb3, Ercc3, Erg, Ermardl1, Ero1b, Erp44, Esco1, Esp1, Esp36, Esp4, Etfa, Etv1, Evi5, Exo1, Exoc6, Eya1, F11r, F9,
Fabp4, Faf2, Fam110a, Fam131b, Fam162a, Fam169a, Fam171b, Fam174b, Fam178b, Fam180a, Fam184a, Fam217a, Fam24b, Fancl, Fap, Fastkd2, Fbl, Fbp2, Fbxl17, Fbxo15, Fbxo4, Fbxw13, Fbxw26, Fbxw7, Fcamr,
Fcer1a, Fcgr3, Fcrl6, Fem1a, Fetub, Fgf13, Fgf14, Fgf20, Fgf8, Fgfr2, Fgr, Ficd, Filip1, Fkbp9, Flrt2, Fmn1, Fnbp1, Fnd3c2, Fndc7, Folh1, Foxp1, Foxp3, Foxp4, Foxr2, Fpr-rs4,
Fpr-rs6, Fras1, Fscb, FUT10, Fut2b, Fut9, Rufy3, Fzr1, Gabra6, Gabrg2, Gas2l1, Gask1b, Gatad2a, Gatb, Ghsr, Gjc3, Gkn3, Glb1l3, Glipr1l1, Glod4, Glt28d2, Gm10665, Gm10670, Gm12034, Gm1322,
Gm14743, Gm14744, Gm16451, Gm2058, Gm381, Gm6762, Gm6812, Gm6878, Gm6900, Gm773, Gm9376, GMCL1L, Gnat3, Gnb5, Gne, Gng11, Gng5, Golph3l, Gosr1, Gp5, Gpam, Gpat4, Gpatch2, Gphn, Gpi1,
Gpr157, Gpr174, Gpr176, Gpr19, Gpr33, Gpr65, Gpr85, Gps2, Gpt2, Gria2, Gripap1, Grm3, Gse1, Gspt1, Gspt2, Gtf2e1, Gucy2f, Gypc, Gys2, H1f4, H2-M10.4, H2AFB1, H2al2b, H2al2c, H2bc9,
H2bw2, Habp4, Hapln4, Havcr1, Hc, Hdhd2, Hdx, Hectd2, Hectd3, Heph, Herpud2, Hgh1, Hgsnat, Hmox1, Hnrnpa2b1, Hnrnpa3, Hprt1, Hs3st5, Hsd3b3, Hsf3, Hsfy2, Htr1a, Htr2b, Hunk, Ids,
Ifih1, Ifit1bl1, Ift122, Igf2, Igf2bp3, Igfn1, Ikbkb, Il17a, Il17f, Il18, Il18r1, IL1F9, Il1rap, Il1rn, Il2, Il31, Inip, Inpp4a, Ints5, Ints6l, Ipcef1, Iqcg, Iqgap3, Isx, Isy1,
Itga8, Itgav, Itgb6, Itpripl1, Izumo3, Jak3, Jam3, Jkampl, Kansl1, Elk1, Kcnk18, Kctd4, Kdm4a, Kdm4c, Kera, Kif5c, Kit, Klhl20, Klkb1, Klra14-ps, Klra15, Klra22, Klra3, Klra4, Klra7,
Klrb1, Knop1, Kpna2, Krr1, Krt20, Krt25, Krt28, Krt73, Krtap15-1, Krtap16-1, Krtap19-1, Krtap19-3, Krtap31-3, Krtap6-3, Krtap6-5, Krtap7-1, Krtap8-1, Krtap9-20, Krtap9-5, Ksr2, L3mbtl2, Lat, Lce1a1, Lce1m, Lcn8,
Ldlrad3, Ldoc1, Lhfpl2, Lin7c, Lingo2, Lipf, Lipn, Lmo2, LOC100039753, LOC100048884, LOC664987, Lonp2, Lonrf2, Lrig3, Lrrc19, Lrrc52, Lrrc9, Lrriq3, Lsamp, Lsm14a, Ltap1, Lyn, Lyrm7, Lyz2, M1ap,
Magea1, Magea10, Mageb18, Mageb4, Mageb6b1, Magee1, Malt1, Maml2, Man1a, Maoa, Map2k4, Map3k20, Map4, Map4k5, Mapre2, Mcpt1, Mcts1, Med10, Med14, Med15, Med6, Meiob, Meox1, Metap2, Mettl3,
Mettl8, Mettl9, Mff, Mfsd8, Mgam, Mgat4f, MGC107098, Mia2, Mical1, Mideas, Cblif, Mill2, Mindy3, Miso1, Mlip, Mlst8, Mmaa, Mmp8, Mmrn1, Mocs2, Mok, Morc2a, Morn4, Morn5, Mpo,
Mrgpra9, Mrgprx1, Mrpl17, Mrpl32, Mrpl45, Mms19, Ms4a4b, Ms4a6b, Msantd4, Msgn1, Pip, Msr1, Msrb2, Msx3, Mtmr3, Mtrfr, Mttp, Muc15, Mycl, Mydgf, Myh1, Myh8, Myl12b, Mypn, Mzt1,
N4bp2, Naa15, Naa30, Naa35, Naa50, Naalad2, Naif1, Nckap1, Ncoa3, Ncoa5, Ncoa6, Nde1, Ndnf, Ndufa8, Necab1, Nenf, Nfkbiz, Nfyc, Niban2, Nipal1, Nipsnap1, Nlrp9c, Nomo1, Npnt, Npsr1,
Npy1r, Npy6r, Nr0b1, Nr1h5, Nr3c1, Nr4a3, Nrbf2, Nrk, Nscme3l, Nsmce1, Nt5c2, Nts, Nuf2, Nufip1, Nup43, Nupr2, Nwd2, Nxt1, Oaz3, Obsl1, ODZ1, OLFR13, Olfr197, OLFR64, Omt2a,
Oog4, Oosp1, Opa1, Or10a3b, Or10a3m, Or10a5, Or10ac1, Or10ag52, Or10ag53, Or10ag54, Or10ag56, Or10ag57, Or10ag58, Or10al3, Or10al5, Or10al6, Or10d1b, Or10h1, Or10h1b, Or10j2, Or10n1, Or10w1, Or10x1, Or10x4, Or11h4b,
Or11q2, Or12d15, Or12d16-ps1, Or12e10, Or12e7, Or12e8, Or12e9, Or12k5, Or13c3, Or13g1, Or14a259, Or14c43, Or14c46, Or1b1, Or1e1c, Or1e21, Or1e22, Or1e29, Or1e33, Or1e35, Or1j1, Or1j11, Or1j15, Or1j20, Or1j21,
Or1o4, Or2a51, Or2a57, Or2aa1, Or2ad1, Or2ag15, Or2ag2, Or2ag20, Or2ah1, Or2aj4, Or2aj5, Or2aj6, Or2ak6, Or2d2b, Or2f2, Or2g1, Or2j3, Or2l13b, Or2m13, Or2n1d, Or2t44, Or2t6, Or2w1, Or2y1, Or2y1c,
Or2y1f, Or2y8, Or4a15, Or4a66, Or4a68, Or4a79, Or4b13, Or4c1, Or4c102, Or4c103, Or4c105, Or4c107, Or4c117, Or4c120, Or4c121, Or4c127, Or4c12b, Or4c15, Or4c15b, Or4c29, Or4c35, Or4d10b, Or4d10c, Or4d5, Or4f52,
Or4f53, Or4f60, Or4f61, Or4g7, Or4k1, Or4k2, Or4k35, Or4k36, Or4k41, Or4k42, Or4l1, Or4l15, Or4n4, Or4p19, Or4p20, Or4p21, Or4p8, Or51a5, Or51aa5, Or51ab3, Or51ac3, Or51af1, Or51ah3, Or51b4, Or51f1,
Or51f1d, Or51f23, Or51f23b, Or51f5, Or51g2, Or51h5, Or51s1, Or51v14, Or52a24, Or52ae9, Or52e19b, Or52e3, Or52e4, Or52e5, Or52e7, Or52e8, Or52e8b, Or52h2, Or52i2, Or52j3, Or52l1, Or52n2, Or52n20, Or52n5, Or52r1,
Or52r1b, Or52r1c, Or52s19, Or52z12, Or56a3, Or56b35, Or5a3, Or5ac16, Or5ac17, Or5ac19, Or5ac20, Or5ac24, Or5ac25, Or5ae2, Or5ak23, Or5ak25, Or5al5, Or5al6, Or5al7, Or5an10, Or5an1b, Or5an1c, Or5an6, Or5ap2, Or5b101,
Or5b102, Or5b106, Or5b107, Or5b108, Or5b109, Or5b112, Or5b119, Or5b121, Or5b124, Or5b12b, Or5b3, Or5b96, Or5b97, Or5bh3, Or5d40, Or5d46, Or5g29, Or5h22, Or5h24-ps1, Or5h26, Or5j3, Or5k1, Or5k15, Or5k1b, Or5l14,
Or5m10b, Or5m11, Or5m11b, Or5m3, Or5m9, Or5m9b, Or5p1, Or5p56, Or5p57, Or5p58, Or5p6, Or5p60, Or5p61, Or5p62, Or5p64, Or5p68, Or5p69, Or5p70, Or5p72, Or5p73, Or5p76, Or5p81, Or5t16, Or5t17, Or5t5,
Or5t7, Or5w1, Or5w11, Or5w12, Or5w13, Or5w16, Or5w17, Or5w19, Or5w1b, Or5w22, Or6aa1, Or6c201, Or6c202, Or6c205, Or6c207, Or6c208, Or6c210, Or6c212, Or6c213, Or6c216, Or6c33, Or6c65, Or6c68, Or6c6c, Or6c76b,
Or6c8, Or6c88, Or6d12, Or6f1, Or7a36, Or7c74, Or7d11, Or7e166, Or7e168, Or7e170, Or7e175, Or7e176, Or7g16, Or7g18, Or7g19, Or7g20, Or7g21, Or7g22, Or7g25, Or7g28, Or7g32, Or7g35, Or8a1b, Or8b1, Or8b1b,
Or8b39, Or8b44, Or8b47, Or8b55, Or8b56, Or8b57, Or8c16, Or8c17, Or8c8, Or8c9, Or8d2b, Or8g17, Or8g22, Or8g23, Or8g2b, Or8g35, Or8g36, Or8g4, Or8g51, Or8h10, Or8h7, Or8h9, Or8j3c, Or8k1, Or8k16,
Or8k17, Or8k20, Or8k21, Or8k23, Or8k24, Or8k25, Or8k27, Or8k28, Or8k30, Or8k33, Or8k41, Or8k53, Or8u8, Or8w1, Or9g10, Or9g3, Or9g4, Or9i14, Or9k2, Or9m1, Or9m1b, Or9m2, Or9q1, Or9q2, Or9s18,
Orc4, Osbp, Osbp2, Oscp1, Osgepl1, Ostm1, Otud4, Otud6a, Otulinl, Oxgr1, P2ry14, P2ry2, Pabpc1l, Pabpc5, Pak3, Palld, Papss2, Pard3, Pate13, Pate3, Pbdc1, Pbp2, Pbx1, Pbx3, Pbxip1,
Pcdha10, Pcdha11, Pcdha6, Pcdhb10, Pcdhb11, Pcdhb13, Pcdhb14, Pcdhb16, Pcdhga12, Pcdhga2, Pcdhga3, Pcdhga5, Pcdhgb1, Pcdhgb4, Pclo, Pcmtd2, Pcyox1l, Pdap1, Pdc, Pdk4, Pdlim5, Pdss2, Peak1, Pebp4, Peli1,
Pex3, Pex5, Pfdn2, Pfdn4, Pggt1b, Pgr15l, Phactr2, Phf1, Phf11c, Phf3, Phf8l, Phkg1, Phox2b, Picalm, Pigb, Pilrb1, Pira7, Pitx2, Pkib, Pla2g4c, Pla2g5, Plac1, Plaur, Plcb4, Plcd4,
Plch1, Pld4, Plekha4, Plekha8, Plscr1l1, Pmaip1, Pnldc1, Pnma8b, Pnpla3, Poln, Polr2k, Polr3b, Polr3k, Pom121l12, Pom121l2, Pop4, Popdc2, Ppard, Pparg, Ppbp, Ppig, Ppp1r11, Ppp1r12b, Ppp1r35, Ppp1r8,
Ppp1r9a, Ppp4r3c1, Ppp4r3c2, Pramel3a, Prb1b, Prdx3, Prex2, Prickle2, Prkacb, Prl2c1, Prl8a2, Prl8a8, Prl8a9, Prorp, Prox2, Prpf40b, Prps1l1, Prpsap2, Prrg4, Prrt4, Prss1l, Prss35, Prss45, Prss48, Prss53,
Prss55, Psmb5, Psmb7, Psmc2, Psme4, Pstk, Ptbp3, Ptchd3, Ptger3, Ptgs2, Ptpn23, Ptpro, Pth, Pxt1, Qrfpr, R3hdm2, Rab10, Rab15, Rab18, Rab23, Rab3c, Rab8b, Rabgap1, Rad21, Rad52,
Raet1b, Raet1c, Ralyl, Ramacl, Ranbp6, Raph1, Rasgrf2, Rb1cc1, Rbbp9, Rbfox1, Rbm27, Rbm3, Rbm8a2, Rbmx, Rbpjl, Rc3h1, Rcn1, Rdh11, Rdh12, Relch, Resf1, Rev3l, Rfx5, Rfx8, Rgmb,
Rgs20, Rgs9, Rhoh, Ribc2, Ric3, Ripply3, Rit1, Rit2, Rlf, Rln3, Rn4.5s, Rnaseh2b, Rnf111, Rnf19b, Rnf217, Snurf, Rnf43, Rpap3, Rpl35a, Rpl3l, Rps13, Rps27a, Rps6ka6, Rptn, Rrm2,
Rrp12, Rtn1, Runx1, Ruvbl1, S100a7l2, Sack1f, Samsn1, Samt2, Samt4, Scai, Cd36, Scn8a, Scnn1b, Scoc, Scpep1, Sct, Sdc2, Sdf2, Sec16b, Selenos, Sema3e, Serinc4, Serpinb10, Serpinb12, Serpinb2,
Serpinb3b, Serpinb3c, Serpinb3d, Serpinb5, Serpinb6d, Serpini2, Sf3b1, Sft2d3, Sftpd, Sgcg, Sgms1, Sgo1, Sgo2b, Spp1, Sh2d7, Sidt2, Sirt1, Skint11, Skint9, Slc14a2, Slc16a7, Slc17a1, Slc22a21, Slc22a28, Slc22a29,
Slc25a17, Slc25a20, Slc25a26, Slc25a46, Slc25a48, Slc38a4, Slc38a9, Slc4a1ap, Slc4a7, Slc4a9, Slc5a9, Slc68a2, Slc7a11, Slc7a15, Slc9a3, Slc9a9, Slc9b1, Slco1a1, Slco6b1, Slfn4, Slitrk1, Slitrk5, Sln, Slx4ip, Smap2,
Smarca2, Smc1b, Smc5, Smg7, Smim9, Smndc1, Smok2b, Smpd2, Smtn, Snord116, Snord116l1, Snord116l2, Snrnp48, Snrpn, Snx25, Sox1, Sox11, Sox9, Spag11a, Spag6, Spata17, Spata25, Spata4, Spata9, Spin2c,
Spink11, Spink12, Spink14, Spink5, Spmip10, Sprr2k, Sprr3, Spsb2, Mucl2, Spz1, Srfbp1, Srp54b, Srp54c, Srrm3, Srsf11, Srsf12, Srsf6, St7, Stap1, Stk39, Stk40, Strada, Strbp, Stum, Stx3,
Sugp2, Sult1b1, Sult1d1, Sult1e1, Supt4b, Sval1, Svbp, Syk, Syngr4, Sytl2, Taar5, Taar7d, Taar7e, Taar7f, Taar8b, Taf2, Taf6l, Tafa2, Tas1r3, Tas2r103, Tas2r104, Tas2r105, Tas2r106, Tas2r110, Tas2r120,
Tas2r129, Tasor, Tax1bp1, Tbc1d10b, Tbc1d20, Tbx22, Tcaf3, Tceal5, Tcf7l2, Tchh, Tcstv3, Tctn1, Terb1, Tet2, Tex13b, Tex15, Tex19.2, Tex28, Tex50, Tfdp2, Tfg, Tfip11, Themis, Thumpd2, Timm44,
Tktl1, Tlk1, Tlr1, Tlr11, Tlx3, Tm2d3, Tm4sf19, Tmc3, Tmco2, Tmem106b, Tmem167, Tmem216, Tmem218, Tmem243, Tmem258, Tmem60, Tmem9, Tmem9b, Tmpo, Tmprss11d, Tnip3, Tnmd, Tnrc6a, Togaram1, Tor1aip2,
Tpgs2, Tph2, Tpm4, Tpr, Traf3ip3, Trat1, Trdn, Triap1, Trim38, Trim43b, Trim43c, Trmt44, Trnt1, Trp53inp1, Trp63, Trpc4ap, Trpc5os, Trpm8, Trpv2, Try5, Tsc22d2, Tsga10, Tsga8, Tsn, Tspan33,
Ttc32, Ttc39c, Ttc8, Ttll13, Ttn, Tubal3, Tube1, Tulp2, Tyr, Tyw5, Ubd, Ube2j1, Ubr1, Ubtd1, Ucp2, Ugt2a2, Ugt2b5, Ugt8a, Unc119, Usp4, Usp44, Usp54, Uspl1, Utp14a, Utp23,
Uty, V1rd18, V1rd19, Vamp7, Vasp, Vcpkmt, Vegfb, Vgll1, Vipas39, Vkorc1l1, Vmn1r10, Vmn1r100, Vmn1r104, Vmn1r107, Vmn1r11, Vmn1r112, Vmn1r113, Vmn1r114, Vmn1r115, Vmn1r116, Vmn1r117, Vmn1r119, Vmn1r121, Vmn1r123, Vmn1r124,
Vmn1r125, Vmn1r128, Vmn1r129, Vmn1r130, Vmn1r132, Vmn1r135, Vmn1r137, Vmn1r138, Vmn1r139, Vmn1r142, Vmn1r143, Vmn1r148, Vmn1r152, Vmn1r155, Vmn1r157, Vmn1r158, Vmn1r16, Vmn1r160, Vmn1r163, Vmn1r165, Vmn1r166, Vmn1r169, Vmn1r170, Vmn1r171, Vmn1r173,
Vmn1r174, Vmn1r175, Vmn1r176, Vmn1r180, Vmn1r183, Vmn1r186, Vmn1r187, Vmn1r188, Vmn1r20, Vmn1r201, Vmn1r205, Vmn1r208, Vmn1r214, Vmn1r22, Vmn1r222, Vmn1r223, Vmn1r225, Vmn1r226, Vmn1r23, Vmn1r230, Vmn1r235, Vmn1r240, Vmn1r241, Vmn1r243, Vmn1r245,
Vmn1r246, Vmn1r247, Vmn1r248, Vmn1r249, Vmn1r25, Vmn1r250, Vmn1r253, Vmn1r255, Vmn1r256, Vmn1r258, Vmn1r259, Vmn1r260, Vmn1r27, Vmn1r28, Vmn1r3, Vmn1r31, Vmn1r34, Vmn1r35, Vmn1r4, Vmn1r43, Vmn1r46, Vmn1r5, Vmn1r50, Vmn1r53, Vmn1r56,
Vmn1r58, Vmn1r6, Vmn1r62, Vmn1r64, Vmn1r65, Vmn1r68, Vmn1r69, Vmn1r71, Vmn1r72, Vmn1r75, Vmn1r77, Vmn1r81, Vmn1r84, Vmn1r86, Vmn1r89, Vmn1r9, Vmn1r91, Vmn1r93, Vmn1r94, Vmn1r95, Vmn2r100, Vmn2r102, Vmn2r103, Vmn2r104, Vmn2r110,
Vmn2r112, Vmn2r113, Vmn2r117, Vmn2r121, Vmn2r18, Vmn2r19, Vmn2r20, Vmn2r21, Vmn2r22, Vmn2r23, Vmn2r25, Vmn2r26, Vmn2r3, Vmn2r30, Vmn2r35, Vmn2r39, Vmn2r42, Vmn2r43, Vmn2r50, Vmn2r53, Vmn2r66, Vmn2r67, Vmn2r69, Vmn2r70, Vmn2r71,
Vmn2r72, Vmn2r73, Vmn2r77, Vmn2r78, Vmn2r79, Vmn2r87, Vmn2r91, Vmn2r92, Vmn2r93, Vmn2r94, Vmn2r95, Vmn2r96, Vmn2r97, Vmn2r98, Vmn2r99, Vmo1, Vps33b, Vps41, Vps50, Vrk2, Vwde, Wac, Wdpcp, Wdr12, Wdr17,
Wdr36, Wdr4, Wdr5b, Wdr70, Wdr82, Wfdc11, Wfs1, Wmp, Wrnip1, Wwp1, Xaf1, Zbtb4, Zc3h12b, Zc3h3, Zcchc8, Zfand6, Zfp248, Zfp275, Zfp287, Zfp317, Zfp318, Zfp326, Zfp385b, Zfp418, Zfp444,
Zfp474, Zfp541, Zfp568, Zfp597, Zfp598, Zfp696, Zfp735, Zfp976, Zfy1, Zhx2, Zkscan4, Znhit2, Zranb1, Zscan29, Zscan30, Zscan4c, Zscan4e, Zscan5b
